# glutathione synthetase deficiency with 5-oxoprolinuria

Organism: Caenorhabditis elegans
Source: Alliance of Genome Resources disease annotations
Evidence codes: IEA electronic annotation

A glutathione synthetase deficiency that is characterized by massive urinary excretion of 5-oxoproline, metabolic acidosis, hemolytic anemia, and central nervous system damage and that has material basis in homozygous or compound heterozygous mutation in the gene encoding glutathione synthetase (GSS) on chromosome 20q11. The metabolic defect results in decreased levels of cellular glutathione, which overstimulates the synthesis of gamma-glutamylcysteine and its subsequent conversion to 5-oxoproline.

Associated genes (1):
- gss-1 (Glutathione synthetase): implicated via orthology, IEA based on GSS (Hsa)

Identifier: DOID:0081034
Synonyms: 5-oxoprolinemia; 5-oxoprolinuria; 5-oxoprolinuria due to glutathione synthetase deficiency; GSSD
Parent terms: is a autosomal recessive disease; is a glutathione synthetase deficiency
